Mitochondrial complex I: NADH:ubiquinone oxidoreductase subunits
Homo sapiens, HGNC gene groups

Complex I ( EC 1.6.5.3 ) (also referred to as NADH:ubiquinone oxidoreductase or, especially in the context of the human protein, NADH dehydrogenase (ubiquinone) ) is an enzyme of the respiratory chains of myriad organisms from bacteria to humans. It catalyzes the transfer of electrons from NADH to coenzyme Q10 (CoQ10) and, in eukaryotes, it is located in the inner mitochondrial membrane. It is one of the 'entry enzymes' of oxidative phosphorylation in the mitochondria. References: PMID:16756485, PMID:25209663.

Identifier: HGNC group 640
Parent terms: subgroup of Mitochondrial respiratory chain complexes
Child terms with annotated genes: NADH:ubiquinone oxidoreductase core subunits (NDUF, MT-ND) (14); NADH:ubiquinone oxidoreductase supernumerary subunits (NDUF) (30)

NADH:ubiquinone oxidoreductase core subunits (NDUF, MT-ND) (14):
MT-ND1, MT-ND2, MT-ND3, MT-ND4, MT-ND4L, MT-ND5, MT-ND6, NDUFS1, NDUFS2, NDUFS3, NDUFS7, NDUFS8, NDUFV1, NDUFV2

NADH:ubiquinone oxidoreductase supernumerary subunits (NDUF) (30):
NDUFA1, NDUFA10, NDUFA11, NDUFA12, NDUFA13, NDUFA2, NDUFA3, NDUFA5, NDUFA6, NDUFA7, NDUFA8, NDUFA9, NDUFAB1, NDUFB1, NDUFB10, NDUFB11, NDUFB2, NDUFB3, NDUFB4, NDUFB5, NDUFB6, NDUFB7, NDUFB8, NDUFB9, NDUFC1,
NDUFC2, NDUFS4, NDUFS5, NDUFS6, NDUFV3
